Organism: Pseudomonas aeruginosa PAO1
Source: Gene Ontology annotations
Aspect: molecular function
Evidence codes: IBA biological aspect of ancestor; IEA electronic annotation

Genes annotated directly (2):
- murE: enables, IEA; IBA
- PA3460 (acetyltransferase): enables, IBA

GO term: UDP-N-acetylmuramoylalanyl-D-glutamate-2,6-diaminopimelate ligase activity
Catalysis of the reaction: meso-2,6-diaminopimelate + ATP + UDP-N-acetylmuramoyl-L-alanyl-D-glutamate = ADP + 2 H+ + phosphate + UDP-N-acetylmuramoyl-L-alanyl-D-gamma-glutamyl-meso-2,6-diaminoheptanedioate.
Identifier: GO:0008765
Parent terms: is a acid-amino acid ligase activity
